Organism: Homo sapiens
Source: Harmonizome dataset GO Biological Process Annotations 2025
Set type: biological process
Association: gene-biological process associations from curated gene annotations
Measurement: association by literature curation

Genes (7):
UFC1, UFSP1, UFL1, UBA5, UFM1, DDRGK1, CDK5RAP3

Set: protein ufmylation
Covalent attachment of the ubiquitin-like protein UFM1 to another protein. (Gene Ontology, GO_0071569)
Link: http://amigo.geneontology.org/amigo/term/GO:0071569
